double-strand break repair via break-induced replication
Aspergillus nidulans FGSC A4, Gene Ontology annotations

The error-free repair of a double-strand break in DNA in which the centromere-proximal end of a broken chromosome searches for a homologous region in an intact chromosome. DNA synthesis initiates from the 3' end of the invading DNA strand, using the intact chromosome as the template, and progresses to the end of the chromosome.

Identifier: GO:0000727
Parent terms: is a double-strand break repair via homologous recombination
Aspect: biological process
Evidence codes: IBA biological aspect of ancestor; IEA electronic annotation

Genes annotated directly (2):
- psf1: involved in, IEA
- ANIA_00556 (MRX complex nuclease subunit): involved in, IEA

Genes annotated directly: involved in, IBA; IEA (6):
ANIA_00228, ANIA_02491, ANIA_03450, ANIA_05992, ANIA_06070, ANIA_10497

Genes annotated directly: involved in, IBA (6):
ANIA_00872, ANIA_01221, psf2, sld5, ANIA_07994, mus81
